cell redox homeostasis (GO:0045454)
Rattus norvegicus, miEAA, GO Annotations indirect mature

microRNAs (2):
rno-miR-1-3p, rno-miR-181a-5p
